# neurodevelopmental disorder with hypotonia, language delay, and skeletal defects with or without seizures

Organism: Xenopus tropicalis
Source: Alliance of Genome Resources disease annotations
Evidence codes: IEA electronic annotation

An autosomal dominant intellectual developmental disorder characterized by behavioral abnormalities and developmental delay ranging from mild-to-moderate impaired intellectual development with expressive language delay to severly impaired intellectual development, severe hypotonia with delayed walking or inability to walk, and poor or absent speech that has material basis in heterozygous mutation in the CACNA1C gene on chromosome 12p13.33.

Associated genes (1):
- cacna1c (calcium channel, voltage-dependent, L type, alpha 1C subunit): implicated via orthology, IEA based on CACNA1C (Hsa)

Identifier: DOID:0070536
Synonyms: NEDHLSS
Parent terms: is a autosomal dominant intellectual developmental disorder; is a bone disease; is a epilepsy; is a Language Development Disorders; is a Muscle Hypotonia
